eukaryotic initiation factor eIF2 binding
Canis lupus familiaris, Gene Ontology annotations

Binding to eukaryotic initiation factor eIF2, a protein complex involved in the initiation of ribosome-mediated translation.

Identifier: GO:0071074
Parent terms: is a translation initiation factor binding
Aspect: molecular function
Evidence codes: IBA biological aspect of ancestor; IEA electronic annotation

Genes annotated directly (4):
- EIF5 (eukaryotic translation initiation factor 5): enables, IBA; IEA
- PPP1R15A (protein phosphatase 1 regulatory subunit 15A): enables, IEA
- NCK1 (NCK adaptor protein 1): enables, IEA
- PPP1R15B (protein phosphatase 1 regulatory subunit 15B): enables, IEA
